VENTRICULAR FIBRILLATION
Homo sapiens, Enrichr library ClinVar 2025

Set type: genes associated with a disease
Resource: https://www.ncbi.nlm.nih.gov/clinvar/

Genes (16):
AKAP9, ANK2, CACNA1C, CACNB2, DPP6, DSPP, GAA, KCNH2, KCNQ1, MYH6, MYH7, NKX2-5, RYR2, SCN5A, TRPM4, TTR
